GO term: DNA strand exchange activity
Species: Canis lupus familiaris
Database: Gene Ontology annotations
Description: Catalysis of the identification and base-pairing of homologous sequences between single-stranded DNA and double-stranded DNA.
Identifier: GO:0000150
Synonyms: recombinase activity
Parent terms: is a catalytic activity, acting on DNA
Aspect: molecular function
Evidence codes: IBA biological aspect of ancestor; IEA electronic annotation; ISS sequence or structural similarity

Genes annotated directly (2):
- RAD51 (RAD51 recombinase): enables, IEA; ISS; IBA
- DMC1 (DNA meiotic recombinase 1): enables, IEA; IBA
